Organism: Homo sapiens
Source: Enrichr library Rummagene signatures
Set type: gene sets mined from supplementary tables of open-access papers
Resource: https://rummagene.com/

Labelled down (29):
ZC3H11B, MECP2, DEAF1, KLF16, POLR3A, ELAVL3, NLGN4X, INTS1, UBE3A, SHANK2, FABP5, EIF4E, RNF38, PPP1R9B, DENR, USP9Y, BRD4, PER1, FABP5P3, LRRC4, ZC3H11A, UBE2H, SLC1A1, TAOK2, ZMIZ1,
CDH22, GALNT2, NLGN4Y, ARHGAP5

Set: PMC8713783-pnas.2113178118.sd02.xlsx-DN genes-Neu-NRGN
Study: PMC8713783
